# histone H2A ubiquitination

Organism: Homo sapiens
Source: Harmonizome dataset GO Biological Process Annotations 2023
Set type: biological process
Association: gene-biological process associations from curated gene annotations
Measurement: association by literature curation

The modification of histone H2A by addition of one or more ubiquitin groups. (Gene Ontology, GO_0033522)

Genes (12):
BABAM2, BARD1, BRCA1, BRCA2, DEPDC1B, RAD51, RING1, RNF168, RNF2, RNF8, UBE2A, UBR2

Link: http://amigo.geneontology.org/amigo/term/GO_0033522
